Organism: Mus musculus
Source: Gene Ontology annotations
Aspect: cellular component
Evidence codes: IBA biological aspect of ancestor; IDA direct assay; IEA electronic annotation; IGI genetic interaction; IMP mutant phenotype; ISO sequence orthology; ISS sequence or structural similarity; TAS traceable author statement

Genes annotated directly (52):
- Acd (adrenocortical dysplasia): located in, IDA PMID:23685356; IEA; ISO
- Atrx (ATRX, chromatin remodeler): colocalizes with, IDA (part of PML body; existence overlaps mitotic S phase) PMID:23444137 | located in, IDA (existence overlaps mitotic interphase; existence overlaps mitotic S phase) PMID:20110566; IDA PMID:20110566; IDA PMID:26159997; IEA
- Blm (Bloom syndrome, RecQ like helicase): colocalizes with, ISO | located in, IMP PMID:26195664
- Cbx5 (chromobox 5): located in, IDA PMID:20110566
- Cdk2 (cyclin dependent kinase 2): located in, IDA (part of spermatocyte; part of testis) PMID:17784788; IDA (part of spermatocyte; existence starts and ends during leptotene) PMID:28031483; IDA (part of spermatocyte) PMID:30718482; IDA (part of testis) PMID:28031483
- Ctc1 (CTS telomere maintenance complex component 1): located in, IDA PMID:19854130; IEA; ISO
- Dclre1b (DNA cross-link repair 1B): colocalizes with, ISO | is active in, IBA | located in, IDA PMID:20551906; IDA PMID:20619712; IEA; ISO
- Dmc1 (DNA meiotic recombinase 1): located in, IDA (part of embryonic stem cell) PMID:20336070
- Dna2 (DNA replication helicase/nuclease 2): located in, IDA PMID:23604072
- Ezh1 (enhancer of zeste 1 polycomb repressive complex 2 subunit): located in, IGI with UniProtKB:P38827 PMID:9214638
- Fbxo47 (F-box protein 47): located in, IDA PMID:31724724
- Hmbox1 (homeobox containing 1): located in, IDA PMID:23685356; IEA; ISO
- Kash5 (KASH domain containing 5): is active in, IBA | located in, IDA PMID:22826121; IEA
- Lrwd1 (leucine-rich repeats and WD repeat domain containing 1): located in, ISS; IEA
- Majin (membrane anchored junction protein): located in, IDA PMID:26548954; IDA (part of spermatocyte; existence starts and ends during pachytene) PMID:28031483; IEA
- Men1 (multiple endocrine neoplasia 1): located in, IDA (existence overlaps meiotic prophase I; part of spermatocyte) PMID:12203793
- Mre11a (MRE11A homolog A, double strand break repair nuclease): colocalizes with, IDA (part of PML body; existence overlaps mitotic S phase) PMID:23444137; IEA; ISO | located in, IEA; ISO
- Nabp1 (nucleic acid binding protein 1): located in, IDA PMID:23459151; IEA
- Nabp2 (nucleic acid binding protein 2): located in, IDA PMID:23459151; IEA; ISO
- Nbn (nibrin): colocalizes with, IDA (part of PML body; existence overlaps mitotic S phase) PMID:23444137 | is active in, IDA PMID:28216226; ISO | located in, IDA (existence overlaps meiotic prophase I) PMID:10811102; IEA; ISO
- Pinx1 (PIN2/TERF1 interacting, telomerase inhibitor 1): located in, IEA; ISO; ISO PMID:11701125
- Pot1a (protection of telomeres 1A): located in, IDA PMID:23685356; IEA; ISS; ISO; 1 more
- Pot1b (protection of telomeres 1B): located in, IDA PMID:17053789; IDA PMID:23685356; IEA; ISO
- Rad50 (RAD50 double strand break repair protein): colocalizes with, ISO | located in, IEA; ISO
- Rad51 (RAD51 recombinase): located in, IDA PMID:21076401; IEA; ISO
- Rad51d (RAD51 paralog D): located in, IDA PMID:15109494; ISS; IEA; ISO
- Rif1 (replication timing regulatory factor 1): located in, IDA (part of epiblast cell) PMID:15042697; IEA
- Rnf8 (ring finger protein 8): located in, IDA PMID:21857671; IEA
- Rpa2 (replication protein A2): colocalizes with, ISS; IEA; ISO | is active in, IBA
- Rtel1 (regulator of telomere elongation helicase 1): located in, IDA PMID:22579284
- Slx4 (SLX4 structure-specific endonuclease subunit): colocalizes with, IEA; ISO | located in, ISO
- Smc5 (structural maintenance of chromosomes 5): located in, IMP PMID:19793919; ISS; IEA; ISO
- Smc6 (structural maintenance of chromosomes 6): located in, TAS PMID:19793919; ISS; IEA; ISO
- Spdya (speedy/RINGO cell cycle regulator family, member A): located in, IDA (part of spermatocyte; existence overlaps leptotene; existence overlaps zygotene; existence overlaps pachytene) PMID:28031483; IDA (part of oocyte; existence overlaps pachytene) PMID:28031483; IDA (part of spermatocyte) PMID:30718482
- Spo11 (SPO11 initiator of meiotic double stranded breaks): located in, IDA (part of embryonic stem cell) PMID:20336070
- Stn1 (STN1, CST complex subunit): located in, IDA PMID:19854130; ISS; IEA; ISO
- Sun1 (Sad1 and UNC84 domain containing 1): located in, IDA PMID:28031483; IEA
- Sun2 (Sad1 and UNC84 domain containing 2): located in, IDA (part of spermatocyte; part of testis) PMID:17452644; ISO; IEA
- Ten1 (TEN1 telomerase capping complex subunit): located in, IDA PMID:19854130; IEA; ISO
- Terb1 (telomere repeat binding bouquet formation protein 1): located in, IDA PMID:24413433; IDA PMID:24885367; IDA PMID:26548954; IDA (part of spermatocyte; existence starts and ends during pachytene) PMID:28031483; 1 more
- Terb2 (telomere repeat binding bouquet formation protein 2): located in, IDA PMID:26548954; IEA
- Terf1 (telomeric repeat binding factor 1): located in, IDA PMID:15109494; IDA (part of fibroblast) PMID:15968270; IDA PMID:17053789; IDA PMID:23685356; 4 more
- Terf2 (telomeric repeat binding factor 2): is active in, ISO | located in, IDA PMID:15109494; IDA (part of fibroblast) PMID:15968270; IDA (part of spermatocyte) PMID:17696610; IDA PMID:23685356; 4 more
- Terf2ip (telomeric repeat binding factor 2, interacting protein): located in, IDA PMID:15109494; IDA (part of fibroblast) PMID:15968270; IDA PMID:20339076; IMP PMID:20622869; 3 more
- Tinf2 (Terf1 (TRF1)-interacting nuclear factor 2): located in, IDA PMID:12676566; IDA PMID:23685356; IEA; ISO
- Trp53bp1 (transformation related protein 53 binding protein 1): colocalizes with, IEA; ISO | located in, IDA PMID:19001091
- Wrn (Werner syndrome RecQ like helicase): located in, IMP PMID:26195664; IEA; ISO
- Xrcc1 (X-ray repair complementing 1): located in, IDA PMID:14690602
- Xrcc4 (X-ray repair complementing 4): located in, IDA PMID:14690602
- Zscan4c (zinc finger and SCAN domain containing 4C): located in, IDA PMID:20336070; IDA (part of embryonic stem cell) PMID:20336070; IEA
- Zscan4d (zinc finger and SCAN domain containing 4D): located in, ISS; IEA
- Zscan4f (zinc finger and SCAN domain containing 4F): located in, ISS; IEA

Genes annotated directly: colocalizes with, IEA; ISO (24):
- Wrnip1 (Werner helicase interacting protein 1)
- Thoc7 (THO complex 7)
- Rad17 (RAD17 checkpoint clamp loader component)
- Orc2 (origin recognition complex, subunit 2)
- Pold1 (polymerase (DNA directed), delta 1, catalytic subunit)
- Chek1 (checkpoint kinase 1)
- Ppp1cb (protein phosphatase 1 catalytic subunit beta)
- Thoc2 (THO complex 2)
- Ppp1ca (protein phosphatase 1 catalytic subunit alpha)
- Polr2b (polymerase (RNA) II (DNA directed) polypeptide B)
- Thoc6 (THO complex 6)
- Thoc3 (THO complex 3)
- Wdr82 (WD repeat domain containing 82)
- Orc4 (origin recognition complex, subunit 4)
- Ppp1cc (protein phosphatase 1 catalytic subunit gamma)
- Atm (ataxia telangiectasia mutated)
- Chek2 (checkpoint kinase 2)
- Smchd1 (SMC hinge domain containing 1)
- Gar1 (GAR1 ribonucleoprotein)
- Ppp1r10 (protein phosphatase 1, regulatory subunit 10)
- Lrif1 (ligand dependent nuclear receptor interacting factor 1)
- Orc1 (origin recognition complex, subunit 1)
- H2ax (H2A.X variant histone)
- Thoc1 (THO complex 1)

Genes annotated directly: colocalizes with, ISO (10):
- Alyref (Aly/REF export factor)
- Alyref2 (Aly/REF export factor 2)
- Alyreffm1 (Aly/REF export factor family member 1)
- Alyreffm3 (Aly/REF export factor family member 3)
- Cbx1 (chromobox 1)
- Fen1 (flap structure specific endonuclease 1)
- Nlrp2 (NLR family, pyrin domain containing 2)
- Thoc2l (THO complex subunit 2-like)
- Thoc5 (THO complex 5)
- Tox4 (TOX high mobility group box family member 4)

Genes annotated directly: located in, IEA; ISO (19):
Brca2, Chd4, Eme2, Ercc1, Ercc4, Ezh2, Gatad2b, Kdm1a, Mta2, Mus81, Pml, Rbbp4, Rbbp7, Tert, Tfip11, Tnks, Upf1, Xrcc5, Zbtb10

Genes annotated directly: located in, ISO (5):
H2bw2, Hdac2, Hnrnpa2b1, Pif1, Recql4

Genes annotated directly: located in, IEA (19):
- Atf7 (activating transcription factor 7)
- Daxx (Fas death domain-associated protein)
- Dot1l (DOT1 like histone lysine methyltransferase)
- Eid3 (EP300 interacting inhibitor of differentiation 3)
- Hat1 (histone aminotransferase 1)
- Nsmce1 (NSE1 homolog, SMC5-SMC6 complex component)
- Nsmce3 (NSE3 homolog, SMC5-SMC6 complex component)
- Nsmce4a (NSE4 homolog A, SMC5-SMC6 complex component)
- Rad51ap1 (RAD51 associated protein 1)
- Setx (senataxin)
- Sirt1 (sirtuin 1)
- Sirt6 (sirtuin 6)
- Smg6 (SMG6 nonsense mediated mRNA decay factor)
- Telo2 (telomere maintenance 2)
- Tep1 (telomerase associated protein 1)
- Tnks2 (tankyrase, TRF1-interacting ankyrin-related ADP-ribose polymerase 2)
- Wrap53 (WD repeat containing, antisense to Trp53)
- Zscan4b (zinc finger and SCAN domain containing 4B)
- Zscan4e (zinc finger and SCAN domain containing 4E)

Genes annotated directly: located in, ISS; IEA; ISO (5):
Dhx36 Nsmce2 Zbtb48 Zfp524 Zfp827

Complexes and other annotated entities (1):
- Ercc1-Xpf endonuclease complex: located in, IDA PMID:14690602

GO term: chromosome, telomeric region
The end of a linear chromosome, required for the integrity and maintenance of the end. A chromosome telomere usually includes a region of telomerase-encoded repeats the length of which rarely exceeds 20 bp each and that permits the formation of a telomeric loop (T-loop). The telomeric repeat region is usually preceded by a sub-telomeric region that is gene-poor but rich in repetitive elements. Some telomeres only consist of the latter part (for eg. D. melanogaster telomeres).
Identifier: GO:0000781
Parent terms: is a chromosomal region
Child terms with annotated genes: chromosome, subtelomeric region (2); chromosome, telomeric repeat region (13)
